Organism: Homo sapiens
Source: miEAA, miRWalk GO mature

microRNAs (51):
- hsa-miR-449b-5p
- hsa-miR-9-5p
- hsa-miR-30c-5p
- hsa-miR-365a-3p
- hsa-let-7e-5p
- hsa-miR-181a-5p
- hsa-miR-103a-3p
- hsa-miR-140-5p
- hsa-miR-433-3p
- hsa-miR-26b-5p
- hsa-miR-661
- hsa-miR-181c-5p
- hsa-miR-331-3p
- hsa-miR-423-3p
- hsa-let-7a-5p
- hsa-miR-145-5p
- hsa-miR-215-5p
- hsa-miR-671-5p
- hsa-miR-1-3p
- hsa-miR-559
- hsa-miR-216a-5p
- hsa-miR-34a-5p
- hsa-miR-138-5p
- hsa-miR-22-3p
- hsa-miR-615-3p
- hsa-miR-186-5p
- hsa-miR-423-5p
- hsa-miR-181b-5p
- hsa-miR-17-5p
- hsa-miR-16-5p
- hsa-miR-548a-3p
- hsa-miR-149-5p
- hsa-miR-30a-5p
- hsa-miR-192-5p
- hsa-miR-744-5p
- hsa-miR-128-3p
- hsa-miR-449a
- hsa-miR-124-3p
- hsa-miR-92a-3p
- hsa-miR-217-5p
- hsa-miR-132-3p
- hsa-miR-199a-5p
- hsa-miR-125b-2-3p
- hsa-miR-24-3p
- hsa-miR-146a-5p
- hsa-miR-29b-3p
- hsa-miR-222-3p
- hsa-miR-335-5p
- hsa-let-7c-5p
- hsa-miR-320a-3p
- hsa-miR-505-3p

microRNA set: GO0004407 histone deacetylase activity
